carbachol
Homo sapiens, DSigDB

Evidence: text mining of abstracts

Genes named with it (68):
- AATF (apoptosis antagonizing transcription factor): PMID 22808388, 20708061, 24279816, 22033501, 21777695, 19879661
- ABCC10 (ATP binding cassette subfamily C member 10): PMID 22403785, 20739756, 21935358, 22936272, 22916223, 24040112
- ACHE (acetylcholinesterase (Yt blood group)): PMID 20401602, 20493829, 22030819, 21738917, 22624144, 24139064
- ACP2 (acid phosphatase 2, lysosomal): PMID 22086918, 20939850, 20716489, 24055937, 20573995, 21371005
- ADCY8 (adenylate cyclase 8): PMID 21969302, 21741619, 22094061, 23282092, 21718784, 23220156
- AGT (angiotensinogen): PMID 22192708, 24095671, 21406187, 20226207, 22717634, 24881522
- APP (amyloid beta precursor protein): PMID 23173069, 21621296, 21621296, 22759926, 23047022
- AQP5 (aquaporin 5): PMID 22903161, 22903161, 23382834, 23382834, 24389807, 24389807
- ATP1B1 (ATPase Na+/K+ transporting subunit beta 1): PMID 20061857, 21691077, 21214519, 21335096, 23986198
- ATP8A2 (ATPase phospholipid transporting 8A2): PMID 22983888, 21070581, 20497558, 24381503, 21507483, 19760512
- CA3 (carbonic anhydrase 3): PMID 23651161, 22733788, 21160001, 20529124, 20693290, 20959640
- CASP3 (caspase 3): PMID 21567383, 24654541, 22173970, 22220508, 24750788, 24023725
- CAV3 (caveolin 3): PMID 21463572, 21463572, 20868660, 20176011, 21091642, 19864322
- CCK (cholecystokinin): PMID 23460465, 20592220, 24190932, 20947701, 20947701, 22617836
- CNR1 (cannabinoid receptor 1): PMID 21975813, 20937330, 21921665, 20592220, 23081739, 24053792
- CSF2RA (colony stimulating factor 2 receptor subunit alpha): PMID 21918251, 20670622, 20697210, 19923787, 21335096, 23030645
- CYGB (cytoglobin): PMID 22300555, 24488622, 23926781, 22037695, 20422032, 23470655
- DDR2 (discoidin domain receptor tyrosine kinase 2): PMID 19161234, 24507636, 24329515, 22170850, 23703528, 22134420
- EDN1 (endothelin 1): PMID 22094061, 23344160, 24948320, 20970401, 20970401, 23049786
- EFS (embryonal Fyn-associated substrate): PMID 21116355, 20094953, 20879001, 24053792, 24704929
- EGF (epidermal growth factor): PMID 22022845, 20012300, 24377382, 22351639, 22975404, 20207737
- EGFR (epidermal growth factor receptor): PMID 20939850, 20525722, 19875701, 22865467, 22511543, 20172859
- EPHB2 (EPH receptor B2): PMID 22584581, 19875701, 21718784, 22975404, 24365239, 24023725
- F9 (coagulation factor IX): PMID 20399743, 21278382, 22281988, 20303171, 24498576, 22837011
- GCG (glucagon): PMID 20158614, 20158614, 21447640, 20421298, 24200979, 24641508
- GHSR (growth hormone secretagogue receptor): PMID 21713709, 21713709, 23128468, 23128468, 21874246, 21874246
- GJA1 (gap junction protein alpha 1): PMID 20025023, 21087204, 21239638, 23779227, 21692984, 23405120
- IFNG (interferon gamma): PMID 23482462, 19819236, 20102717, 20121592, 19823767
- IL6 (interleukin 6): PMID 23513060, 21276983, 22044916, 20651091, 23490140, 20805763
- INS (insulin): PMID 21811103, 24764104, 22189485, 22613970, 23608222, 19962776
- IRF6 (interferon regulatory factor 6): PMID 23098909, 21605612, 21255673, 21665296, 21352583
- ISYNA1 (inositol-3-phosphate synthase 1): PMID 19923416, 21745185, 20879001, 23350885, 23350885, 21114962
- ITPR3 (inositol 1,4,5-trisphosphate receptor type 3): PMID 20473382, 20590621, 21389686, 21389686, 22060633, 20234002
- KIT (KIT proto-oncogene, receptor tyrosine kinase): PMID 19850967, 24509462, 24509462, 24509462, 22253725, 20735390
- KNG1 (kininogen 1): PMID 23742018, 20868660, 23527896, 21278382, 22465185, 24556586
- KRIT1 (KRIT1 ankyrin repeat containing): PMID 23362260, 23948474, 19763792, 23529130, 23645677
- KRT10 (keratin 10): PMID 24055937, 21168503, 21214519, 24023725, 21127073, 20186548
- MAPK3 (mitogen-activated protein kinase 3): PMID 21957094, 20466821, 20233329, 20233329, 21384922, 21384922
- MPO (myeloperoxidase): PMID 19766182, 20722639, 20102717, 21605612, 23143863, 21986011
- MTG1 (mitochondrial ribosome associated GTPase 1): PMID 21265824, 22004286, 20958290, 23090691, 22127550, 23860332
- MZB1 (marginal zone B and B1 cell specific protein): PMID 23197351, 23197351, 21605612, 20594969, 21122466, 21122466
- NONO (non-POU domain containing octamer binding): PMID 23583715, 23891649, 24793540, 20937330, 24103377, 23122879
- OPTN (optineurin): PMID 21665296, 24522860, 21885397, 24269928, 21352583
- P2RY2 (purinergic receptor P2Y2): PMID 21883831, 22309408, 21421880, 24652077, 20940015, 23475395
- PALLD (palladin, cytoskeletal associated protein): PMID 21413143, 21661320, 22300555, 24722667, 20113734, 24579768
- PDE4A (phosphodiesterase 4A): PMID 24503814, 21254300, 24513870, 24513870, 23454061
- PPP1R12A (protein phosphatase 1 regulatory subunit 12A): PMID 22004286, 24835173, 21839512, 23362260, 23613531, 23784544
- PPP1R14A (protein phosphatase 1 regulatory inhibitor subunit 14A): PMID 23993687, 22004286, 21883831, 23362260, 24058600, 23135699
- PPT1 (palmitoyl-protein thioesterase 1): PMID 20497558, 18288706, 20739758, 21265824, 21935358, 20096649
- PRDX2 (peroxiredoxin 2): PMID 21463572, 22972200, 20082292, 19931239, 21947231, 21284010
- PRRT2 (proline rich transmembrane protein 2): PMID 22004286, 20801633, 22171048, 22351639, 23760269, 20375347
- RHO (rhodopsin): PMID 20543478, 21741623, 20021253, 21873683, 21082312, 23662958
- ROCK1 (Rho associated coiled-coil containing protein kinase 1): PMID 23365260, 22205227, 24122009, 21720764, 22396250, 22004286
- RYR1 (ryanodine receptor 1): PMID 20590621, 22613970, 22613970, 23022333, 23945308, 21461241
- SCD (stearoyl-CoA desaturase): PMID 21176847, 21176847, 21543213, 21605670, 21471694, 21214519
- SCN5A (sodium voltage-gated channel alpha subunit 5): PMID 24037125, 20448214, 24135497, 24053792, 20110334, 20110334
- SH2D3C (SH2 domain containing 3C): PMID 21827793, 21704676, 23667464, 20136837, 23407109, 21623932
- SLC12A2 (solute carrier family 12 member 2): PMID 24623142, 22936272, 21030607, 19864322, 23744739
- SLC25A20 (solute carrier family 25 member 20): PMID 21483636, 20684291, 20841638, 19850967, 23141185, 23817634
- SLC6A3 (solute carrier family 6 member 3): PMID 21336585, 21692883, 21144855, 20693290, 20884335, 20547680
- SLC7A1 (solute carrier family 7 member 1): PMID 23374045, 22154756, 21127073, 21979138, 21979138, 23706601
- SLC9A7 (solute carrier family 9 member A7): PMID 22936272, 24713550, 23703528, 23703528, 21030607, 21030607
- SSTR4 (somatostatin receptor 4): PMID 21203481, 24055937, 20947701, 19763792, 22617836, 21501081
- TNF (tumor necrosis factor): PMID 24680905, 23482462, 20722639, 21276983, 21567383, 24377382
- TRPC6 (transient receptor potential cation channel subfamily C member 6): PMID 20085483, 24906109, 20390293, 22183723, 20961851, 21537608
- TYRP1 (tyrosinase related protein 1): PMID 23095462, 23115638, 21537608, 21537608, 24849282
- VIP (vasoactive intestinal peptide): PMID 22672206, 20739756, 20435689, 24793168, 21969302, 23197351
- VTRNA1-1 (vault RNA 1-1): PMID 22999996, 21474425, 23081739, 23942896, 21795696
